Organism: Saccharomyces cerevisiae S288C
Source: Gene Ontology annotations
Aspect: molecular function
Evidence codes: IBA biological aspect of ancestor; IDA direct assay; IEA electronic annotation; NAS non-traceable author statement

Genes annotated directly (10):
- CAM1 (translation elongation factor EF1B gamma): enables, IDA PMID:8465602
- CMD1 (calmodulin): enables, IDA PMID:3533275; IDA PMID:8461293; IEA; IBA
- CNB1 (calcineurin regulatory subunit B): enables, IDA PMID:1321337; IEA
- GEM1 (ERMES complex Ca(2+)-binding regulatory GTPase GEM1): enables, IDA PMID:21036903; IEA
- MNS1 (mannosyl-oligosaccharide 1,2-alpha-mannosidase): enables, IDA PMID:10675327; IEA
- PEF1 (Pef1p): enables, IDA PMID:17640275; IEA
- PMA1 (H(+)-exporting P2-type ATPase PMA1): enables, IDA PMID:42324128
- PMR1 (Ca(2+)/Mn(2+)-transporting P-type ATPase PMR1): enables, IDA PMID:10545175
- SAL1 (Ca(2+)-binding ATP:ADP antiporter SAL1): enables, IDA PMID:15238515; IEA
- TMA19 (Tma19p): enables, IBA

Genes annotated directly: enables, IEA; IBA (4):
- CDC31 (centrin)
- CNE1 (calnexin)
- FRQ1 (frequenin)
- SSP120 (nucleobindin SSP120)

Genes annotated directly: enables, IEA (14):
- AXL2 (Axl2p)
- CCH1
- EDE1 (Ede1p)
- END3 (End3p)
- MDR1 (GTPase-activating protein MDR1)
- MLC1 (Mlc1p)
- MLC2 (Mlc2p)
- MNL1 (alpha-1,2-mannosidase MNL1)
- MNL2 (putative mannosidase MNL2)
- NTH1 (alpha,alpha-trehalase NTH1)
- NTH2 (alpha,alpha-trehalase NTH2)
- PAN1 (actin cytoskeleton-regulatory complex protein PAN1)
- PLC1 (phosphatidylinositol phospholipase C)
- YNR021W (uncharacterized protein)

Complexes and other annotated entities (2):
- Calcineurin complex variant 1: enables, NAS PMID:29735720
- Calcineurin complex variant 2: enables, NAS PMID:29735720

GO term: calcium ion binding
Binding to a calcium ion (Ca2+).
Identifier: GO:0005509
Parent terms: is a metal ion binding
